# N-sulfoglucosamine sulfohydrolase activity

Organism: Macaca mulatta
Source: Gene Ontology annotations
Aspect: molecular function
Evidence codes: IBA biological aspect of ancestor; IEA electronic annotation

Catalysis of the reaction: N-sulfo-D-glucosamine + H2O = D-glucosamine + sulfate.

Genes annotated directly (1):
- SGSH (N-sulfoglucosamine sulfohydrolase): enables, IBA; IEA

Identifier: GO:0016250
Synonyms: N-sulphoglucosamine sulphohydrolase activity
Parent terms: is a hydrolase activity, acting on sulfur-nitrogen bonds
